Organism: Rattus norvegicus
Source: Alliance of Genome Resources disease annotations
Evidence codes: IEA electronic annotation

Associated genes (1):
- Tnni2 (troponin I2, fast skeletal type): implicated via orthology, IEA based on TNNI2 (Hsa)

Disease: distal arthrogryposis type 2B1
A distal arthrogryposis type 2B that has material basis in heterozygous mutation in the TNNI2 gene on chromosome 11p15.5.
Identifier: DOID:0111600
Synonyms: DA2B1; TNNI2-related condition
Parent terms: is a autosomal dominant disease; is a distal arthrogryposis type 2B
